autosomal dominant nonsyndromic hearing loss 70
Homo sapiens, GenCC gene-disease validity submissions

Identifier: MONDO:0014853

Genes (1):
- MCM2 (minichromosome maintenance complex component 2): limited (autosomal dominant, Ambry Genetics); strong (autosomal dominant, Labcorp Genetics (formerly Invitae)) PMID:26196677 PMID:33229591; limited (autosomal dominant, PanelApp Australia) PMID:26196677
